hemangiopericytoma
Xenopus laevis, Alliance of Genome Resources disease annotations

A hemangiopericytic tumor that is a soft tissue sarcoma and originates in the pericytes in the walls of capillaries.

Identifier: DOID:264
Synonyms: haemangiopericytic meningioma; hemangiopericytomas
Parent terms: is a connective tissue cancer; is a hemangiopericytic tumor
Evidence codes: IEA electronic annotation

Associated genes (16):
- hey1.S (hes related family bHLH transcription factor with YRPW motif 1 S homeolog): marker via orthology, IEA based on HEY1 (Hsa)
- notch1.L (notch 1 receptor L homeolog): marker via orthology, IEA based on NOTCH1 (Hsa)
- kdr.L (kinase insert domain receptor L homeolog): marker via orthology, IEA based on KDR (Hsa)
- hey2.L (hes related family bHLH transcription factor with YRPW motif 2 L homeolog): marker via orthology, IEA based on HEY2 (Hsa)
- hey1.L (hes related family bHLH transcription factor with YRPW motif 1 L homeolog): marker via orthology, IEA based on HEY1 (Hsa)
- ephb4.L (EPH receptor B4 L homeolog): marker via orthology, IEA based on EPHB4 (Hsa)
- dll4.L (delta-like 4 L homeolog): marker via orthology, IEA based on DLL4 (Hsa)
- pten.S (phosphatase and tensin homolog S homeolog): marker via orthology, IEA based on PTEN (Hsa)
- kdr.S (kinase insert domain receptor S homeolog): marker via orthology, IEA based on KDR (Hsa)
- hes1.S (hes family bHLH transcription factor 1 S homeolog): marker via orthology, IEA based on HES1 (Hsa)
- notch4.S (notch 4 S homeolog): marker via orthology, IEA based on NOTCH4 (Hsa)
- ephb4.S (EPH receptor B4 S homeolog): marker via orthology, IEA based on EPHB4 (Hsa)
- pten.L (phosphatase and tensin homolog L homeolog): marker via orthology, IEA based on PTEN (Hsa)
- dll4.S (delta-like 4 S homeolog): marker via orthology, IEA based on DLL4 (Hsa)
- hes1.L (hes family bHLH transcription factor 1 L homeolog): marker via orthology, IEA based on HES1 (Hsa)
- notch1.S (notch 1 receptor S homeolog): marker via orthology, IEA based on NOTCH1 (Hsa)
